Organism: Saccharomyces cerevisiae
Source: TFLink, small- and large-scale evidence

Targets (329):
ACO2, ACT1, ADF1, ADH1, ADY2, AIM25, AIM36, AMD2, APA1, APC9, ATG27, ATP1, BAG7, BER1, BOI1, BTN2, BUD31, BUD9, BUR6, CAF40, CBC2, CDA1, CDC19, CDC42, CDC6,
CHZ1, CIT1, CMP2, COA2, COQ6, COS8, COT1, CRH1, CTK2, CTT1, CYC3, CYR1, DAL2, DBP2, DCD1, DCS2, DCV1, DER1, DGR2, DID4, DSF2, DUG3, ECM10, ECM11, ECM15,
ECM21, ECM22, ECM33, ECM4, ECM5, ECM9, ECO1, ELF1, ELO1, ELP6, EMC4, ENO2, ERB1, ERD2, ERG29, ERV15, ETT1, FAA1, FAA3, FAR3, FBP1, FKH2, FLR1, FOX2, FUI1,
FUR4, FUS1, GCN20, GCN4, GDH3, GDI1, GFD2, GIS4, GLC8, GLD1, GLO1, GMC1, GMC2, GND2, GPD2, GPI14, GSY2, GTO3, GUP1, GUP2, HBN1, HEM13, HEM2, HGH1, HIT1,
HRD3, HRI1, HSP150, HXT5, HXT7, ICL1, IFM1, IMG1, IML1, IRC16, ISA1, ISD11, ITR2, IXR1, JLP2, KAR3, KAR4, KCS1, KNS1, KRR1, KSS1, LAG2, LCD1, LEU1, LEU2,
LOT5, LSM2, MAM3, MCD4, MCM2, MCM3, MDH3, MDM38, MDV1, MET17, MET5, MFA1, MFA2, MIC19, MIG3, MIM1, MIP6, MND2, MNN9, MNT3, MPC3, MPE1, MRPL24, MRPL28, MRX1,
MRX12, NDJ1, NGL3, NMA1, NPR3, NTE1, NTG1, NUP192, OSH6, PAI3, PAU7, PDA1, PDC1, PDC6, PDX1, PEP4, PES4, PET494, PEX22, PEX25, PEX27, PEX34, PFS1, PGS1, PMC1,
POL5, PPX1, PRE7, PRM6, PRP24, PST2, PUB1, PUP2, QCR6, QNS1, RAD30, RAD9, RCE1, REC114, RGI2, RGT2, RHB1, RIF1, RKR1, RLI1, RNH203, RPC34, RPL17B, RPL9B, RPS24A,
RPT2, RRB1, RRT12, RRT15, RSM26, RTK1, RVS161, SAT4, SCM3, SCS7, SCY1, SEC20, SEC7, SED1, SGE1, SGO1, SHC1, SKI6, SKO1, SLM4, SLX4, SLY41, SML1, SNF7, SNP1,
SNX4, SPC97, SPO1, SPO11, SPO24, SRP21, STF2, SUP35, SWM2, TCB1, TCB3, TCD1, TCM62, TDA4, TDA6, TDH1, TDH2, TDH3, TEF1, TFC1, TGL5, THI21, THI4, TIM10, TKL1,
TMA10, TOA2, TPD3, TPI1, TPO2, TPO3, TRM12, TSR3, TY1A-A, TY1A-BL, TY1A-DR1, TY1A-DR2, TY1A-DR4, TY1A-ER2, TY1A-GR1, TY1A-GR2, TY1A-H, TY1A-JR2, TY1A-LR4, TY1A-ML1, TY1A-MR1, TY1A-OL, TY1A-PL, TY1B-BL, TY1B-DR1,
TY1B-DR4, TY1B-ER2, TY1B-GR1, TY1B-GR2, TY1B-H, TY1B-JR2, TY1B-ML1, TY1B-MR1, TY1B-OL, TY1B-PL, TY2A-B, TY2A-C, TY2A-DR1, TY2A-DR3, TY2A-OR1, TY2B-B, TY2B-C, TY2B-DR1, TY2B-DR3, TY2B-OR1, TY4A-H, TY4A-J, TY4B-H, TYE7, UBC13,
UBP16, UBP9, UBR2, UIP3, ULI1, URA10, URA2, URB1, URM1, UTP20, UTP22, VHR1, VIK1, VMA3, VOA1, VPS53, VPS55, WHI5, XKS1, YAP1802, YAP3, YCP4, YHI9, YKU80, YRF1-3,
YRF1-5, YRF1-6, YVC1, ZEO1

Transcription factor: RFA1 (replication factor A subunit protein RFA1)
